Phenotype: decreased trabecular bone thickness
Species: Mus musculus
Database: Mouse Genome Informatics, Mammalian Phenotype annotations of single-gene genotypes
Description: thinner than normal bone with a lattice-like or spongy structure
Identifier: MP:0009346
Synonyms: decreased cancellous bone thickness; decreased spongy bone thickness; decreased spongy spongiosa thickness; decreased spongy substance thickness; decreased substantia trabecularis thickness; reduced cancellous bone thickness
Parent terms: is a abnormal trabecular bone thickness

Genes whose perturbation gives this phenotype (59):
- Dpp3 (dipeptidylpeptidase 3): Dpp3<tm1d(EUCOMM)Hmgu>/Dpp3<tm1d(EUCOMM)Hmgu> PMID:31295380
- Cthrc1 (collagen triple helix repeat containing 1): Cthrc1<tm1.2Suna>/Cthrc1<tm1.2Suna> PMID:23908115
- Thrb (thyroid hormone receptor beta): Thrb<tm1Olc>/Thrb<tm1Olc> PMID:17327419
- Nppc (natriuretic peptide type C): Nppc<lbab>/Nppc<lbab> PMID:22271248
- Ano5 (anoctamin 5): Ano5<em1Huyi>/Ano5<em1Huyi> PMID:30712070; Ano5<em2Huyi>/Ano5<em2Huyi> PMID:34841576
- Irs1 (insulin receptor substrate 1): Irs1<Sml>/Irs1<Sml> PMID:20032200
- Ighm (immunoglobulin heavy constant mu): Ighm<tm1Cgn>/Ighm<tm1Cgn> PMID:17202317
- Slc10a7 (solute carrier family 10 (sodium/bile acid cotransporter family), member 7): Slc10a7<tm1a(EUCOMM)Hmgu>/Slc10a7<tm1a(EUCOMM)Hmgu> PMID:30082715
- Csf1 (colony stimulating factor 1 (macrophage)): Csf1<tm1.2Sabw>/Csf1<tm1.2Sabw> PMID:21958845
- Nlrp3 (NLR family, pyrin domain containing 3): Nlrp3<tm3.1Hhf>/Nlrp3<+> PMID:22558291
- Cldn18 (claudin 18): Cldn18<tm1Lex>/Cldn18<tm1Lex> PMID:23299504
- Il10 (interleukin 10): Il10<tm1Cgn>/Il10<tm1Cgn> PMID:15362035
- Idh2 (isocitrate dehydrogenase 2 (NADP+), mitochondrial): Idh2<tm1Jwpk>/Idh2<tm1Jwpk> PMID:29527922
- Ibsp (integrin binding sialoprotein): Ibsp<tm1Jeau>/Ibsp<tm1Jeau> PMID:18458111
- Tmem178 (transmembrane protein 178): Tmem178<tm1Lex>/Tmem178<tm1Lex> PMID:26644563
- Hgs (HGF-regulated tyrosine kinase substrate): Hgs<tn>/Hgs<tn> PMID:6024256
- Creb3l1 (cAMP responsive element binding protein 3-like 1): Creb3l1<tm1Kaim>/Creb3l1<tm1Kaim> PMID:19767743
- Terc (telomerase RNA component): Terc<tm1Rdp>/Terc<tm1Rdp> PMID:24626990
- Alpl (alkaline phosphatase, liver/bone/kidney): Alpl<tm2.1Jlm>/Alpl<+> PMID:25716980
- Col1a1 (collagen, type I, alpha 1): Col1a1<M1Jrt>/Col1a1<+> PMID:24443344; Col1a1<em1Nju>/Col1a1<+> PMID:31369917
- P3h1 (prolyl 3-hydroxylase 1): P3h1<tm1.1Brle>/P3h1<tm1.1Brle> PMID:24465224
- Atp6v1h (ATPase, H+ transporting, lysosomal V1 subunit H): Atp6v1h<em1Xhd>/Atp6v1h<+> PMID:27924156
- Thra (thyroid hormone receptor alpha): Thra<em1Ffla>/Thra<+> PMID:29205102; Thra<em2Ffla>/Thra<+> PMID:29205102; Thra<em5Ffla>/Thra<+> PMID:29205102
- Fam20c (FAM20C, golgi associated secretory pathway kinase): Fam20c<tm1Lex>/Fam20c<tm1Lex> PMID:22732358
- Scube2 (signal peptide, CUB domain, EGF-like 2): Scube2<tm1.1Rbya>/Scube2<tm1.1Rbya> PMID:25639508
- Mecom (MDS1 and EVI1 complex locus): Mecom<tm1Aspe>/Mecom<tm1Aspe> PMID:24316420
- Ccn2 (cellular communication network factor 2): Ccn2<tm1Kml>/Ccn2<tm1Kml> PMID:12736220
- Casp3 (caspase 3): Casp3<tm1Flv>/Casp3<tm1Flv> PMID:15599395
- Itln1 (intelectin 1 (galactofuranose binding)): Itln1<em1Cya>/Itln1<em1Cya> PMID:29619269
- Nfix (nuclear factor I/X): Nfix<tm1Aes>/Nfix<tm1Aes> PMID:17353270
- Prkaca (protein kinase, cAMP dependent, catalytic, alpha): Prkaca<tm1Gsm>/Prkaca<+> PMID:20421483
- Runx2 (runt related transcription factor 2): Runx2<tm1Hkiy>/Runx2<tm1Hkiy> PMID:25244033
- Gas5 (growth arrest specific 5): Gas5<em1Gpt>/Gas5<+> PMID:33006314
- Cisd2 (CDGSH iron sulfur domain 2): Cisd2<tm1Tfts>/Cisd2<tm1Tfts> PMID:19451219
- Hfe (homeostatic iron regulator): Hfe<tm1Gfn>/Hfe<tm1Gfn> PMID:20976594
- Cebpb (CCAAT/enhancer binding protein beta): Cebpb<tm1Pfj>/Cebpb<tm1Pfj> PMID:19440205
- Trpv5 (transient receptor potential cation channel, subfamily V, member 5): Trpv5<tm1Bind>/Trpv5<tm1Bind> PMID:14679186; Trpv5<Hcalc1>/Trpv5<Hcalc1> PMID:23383183
- Akr1a1 (aldo-keto reductase family 1, member A1): Akr1a1<Gt(OST222400)Lex>/Akr1a1<Gt(OST222400)Lex> PMID:20410296
- hydro: hydro/? PMID:24227694
- Ppib (peptidylprolyl isomerase B): Ppib<Gt(RST139)Byg>/Ppib<Gt(RST139)Byg> PMID:24968150
- Suco (SUN domain containing ossification factor): Suco<Gt(KST050)Byg>/Suco<Gt(KST050)Byg> PMID:20440000
- Cnot3 (CCR4-NOT transcription complex, subunit 3): Cnot3<tm1.1Tya>/Cnot3<+> PMID:24550297
- Il6st (interleukin 6 signal transducer): Il6st<tm1Ern>/Il6st<tm1Ern> PMID:14755335
- Ifngr1 (interferon gamma receptor 1): Ifngr1<tm1Agt>/Ifngr1<tm1Agt> PMID:21308779
- Mgp (matrix Gla protein): Mgp<tm1Kry>/Mgp<tm1Kry> PMID:23994172
- Inpp5d (inositol polyphosphate-5-phosphatase D): Inpp5d<tm1Rkh>/Inpp5d<tm1Rkh> PMID:12161749
- Zfp467 (zinc finger protein 467): Zfp467<tm1.1(KOMP)Vlcg>/Zfp467<tm1.1(KOMP)Vlcg> PMID:33359894
- Chsy1 (chondroitin sulfate synthase 1): Chsy1<tm1Lex>/Chsy1<tm1Lex>
- Notch2 (notch 2): Notch2<tm1.1Ecan>/Notch2<+> PMID:26627824; Notch2<tm2.2Ecan>/Notch2<+> PMID:28592489; Notch2<tm1.1Hhtg>/Notch2<+> PMID:28856714
- Id1 (inhibitor of DNA binding 1, HLH protein): Id1<tm1Zhu>/Id1<tm1Zhu> PMID:19956687
- Clec2d (C-type lectin domain family 2, member d): Clec2d<tm1.1Mgil>/Clec2d<tm1.1Mgil> PMID:18782774
- Wwox (WW domain-containing oxidoreductase): Wwox<tm1.1Mald>/Wwox<tm1.1Mald> PMID:19936220
- Tmem263 (transmembrane protein 263): Tmem263<em1Gww>/Tmem263<em1Gww> PMID:38241182
- Fgfr3 (fibroblast growth factor receptor 3): Fgfr3<tm1.1(FGFR3*)Ytc>/Fgfr3<tm1.1(FGFR3*)Ytc> PMID:28230213; Fgfr3<tm1.1(FGFR3*)Ytc>/Fgfr3<+> PMID:28230213; Fgfr3<tm3.1Llm>/Fgfr3<+> PMID:37345656
- Rassf2 (Ras association (RalGDS/AF-6) domain family member 2): Rassf2<tm1Dlim>/Rassf2<tm1Dlim> PMID:22227519
- Runx3 (runt related transcription factor 3): Runx3<tm1Yg>/Runx3<tm1Yg> PMID:25605327
- Naca (nascent polypeptide-associated complex alpha polypeptide): Naca<tm1.1Star>/Naca<tm1.1Star> PMID:19884350
- Wdr4 (WD repeat domain 4): Wdr4<em1Bcgen>/Wdr4<em1Bcgen> PMID:39255038
- Clec11a (C-type lectin domain family 11, member a): Clec11a<em1Sjm>/Clec11a<em1Sjm> PMID:27976999
